Organism: Mus musculus
Source: Alliance of Genome Resources disease annotations
Evidence codes: IEA electronic annotation

Associated genes (1):
- Lrp4 (low density lipoprotein receptor-related protein 4): implicated via orthology, IEA based on LRP4 (Hsa)

Disease: Cenani-Lenz syndactyly syndrome
A dysostosis characterized by syndactyly, malformation of the forearm and lower limb bones, renal hypoplasia or aplasia and that has material basis in homozygous or compound heterozygous mutation in the LRP4 gene on chromosome 11p11.
Identifier: DOID:0090015
Synonyms: Cenani-Lenz Syndactyly; Cenani syndactylism; CLSS; syndactyly, Cenani-Lenz type; Syndactyly type 7; syndactyly type VII
Parent terms: is a syndactyly; is a dysostosis; is a genetic disease
